Organism: Homo sapiens
Source: miEAA, NPInter mature

microRNAs (6):
hsa-miR-214-5p hsa-miR-338-3p hsa-miR-339-5p hsa-miR-486-3p hsa-miR-532-3p hsa-miR-9-5p

microRNA set: MAP2K2
